S100PBP (Homo sapiens): relations recorded in MSigDB transcription factor motif sets

S100PBP has its expression controlled by AR; CEBPA; CEBPB; GATA1; HLF; LEF1; MEF2A; ONECUT1; POU6F1; TEF; TP53; VSX1.